# GOBP_REGULATION_OF_EXTRACELLULAR_MATRIX_DISASSEMBLY

Organism: Homo sapiens
Source: MSigDB 2026.2.Hs, GO biological process

regulation of extracellular matrix disassembly

Members (30):
PLAU, FSCN1, MELTF, MIR29C, PLAUR, MIR195, RECK, MIR24-1, PDPN, MIR98, TIMP3, MIR92A1, STAT3, CLASP2, MIR205, TGFB2, HPSE, TGFB1, DPP4, IL6, DDR1, FAP, CLASP1, CARMIL2, CST3,
FGFR4, LRP1, GDPD2, DDR2, MIR29B1

Exact source: GO:0010715
